Organism: Caenorhabditis elegans
Source: Alliance of Genome Resources disease annotations
Evidence codes: IEA electronic annotation

Associated genes (2):
- chd-3 (Chromodomain-helicase-DNA-binding protein 3 homolog): implicated via orthology, IEA based on CHD3 (Hsa)
- let-418 (Protein let-418): implicated via orthology, IEA based on CHD3 (Hsa)

Disease: Snijders Blok-Campeau syndrome
An autosomal dominant intellectual developmental disorder characterized by global developmental delay with delayed speech acquisition, impaired intellectual development of variable severity, and hypotonia that has material basis in heterozygous mutation in the CHD3 gene on chromosome 17p13.
Identifier: DOID:0070668
Synonyms: CHD3-RELATED CONDITION; CHD3-RELATED DISORDER; IDDMSF; INTELLECTUAL DEVELOPMENTAL DISORDER WITH MACROCEPHALY, SPEECH DELAY, AND DYSMORPHIC FACIES; SNIBCPS
Parent terms: is a autosomal dominant intellectual developmental disorder; is a Facies; is a Macrocephaly; is a Language Development Disorders
